Organism: Mus musculus
Source: miEAA, miRTarBase mature

microRNAs (1):
mmu-miR-3065-5p

microRNA set: Tlr3
